Phenotype: muscle cell of abdominal 6 lateral transverse muscle 2
Species: Drosophila melanogaster
Database: FlyBase phenotype annotations (phenotypic class, or the anatomical structure affected)
Description: Any muscle cell (FBbt:00005074) that is part of some abdominal 6 lateral transverse muscle 2 (FBbt:00058706).
Identifier: FBbt:00000902
Synonyms: A6 LT2 cell
Parent terms: is a muscle cell of A1-7 lateral transverse muscle 2; is a abdominal 6 lateral transverse muscle cell; part of abdominal 6 lateral transverse muscle 2

Genes whose perturbation gives this phenotype (4):
- ap (apterous): ap<P44> PMID:1524829; ap<hs.PB> PMID:1524829
- Dr (Drop): Dr<Δ68> PMID:9486795
- drl (derailed): drl<R343> PMID:8787750; drl<R300> PMID:8787750
- insc (inscuteable): insc<P8> PMID:7615665
